microRNA set: FFAR4
Species: Homo sapiens
Database: miEAA, miRTarBase mature

microRNAs (33):
hsa-miR-1224-3p hsa-miR-125a-3p hsa-miR-142-5p hsa-miR-150-5p hsa-miR-186-3p hsa-miR-3065-5p hsa-miR-3130-3p hsa-miR-3190-5p hsa-miR-340-5p hsa-miR-3692-5p hsa-miR-378a-5p hsa-miR-3926 hsa-miR-3934-5p hsa-miR-4731-5p hsa-miR-500a-3p hsa-miR-500a-5p hsa-miR-501-5p hsa-miR-5089-5p hsa-miR-548av-3p hsa-miR-548s hsa-miR-5589-5p hsa-miR-5590-3p hsa-miR-619-5p hsa-miR-640 hsa-miR-6506-5p
hsa-miR-6765-3p hsa-miR-6778-3p hsa-miR-6790-3p hsa-miR-6804-3p hsa-miR-6821-3p hsa-miR-7-1-3p hsa-miR-7-2-3p hsa-miR-764
